GO term: negative regulation of isopentenyl diphosphate biosynthetic process, mevalonate pathway
Species: Nakaseomyces glabratus CBS 138
Database: Gene Ontology annotations
Description: Any process that stops, prevents or reduces the frequency, rate or extent of isopentenyl diphosphate biosynthetic process, mevalonate pathway.
Identifier: GO:2001211
Synonyms: negative regulation of Ac-MVA pathway; negative regulation of acetate-mevalonate pathway; negative regulation of isopentenyl diphosphate anabolism, mevalonate pathway; negative regulation of isopentenyl diphosphate formation, mevalonate pathway; negative regulation of isopentenyl diphosphate synthesis, mevalonate pathway
Parent terms: is a negative regulation of nucleobase-containing compound metabolic process; is a negative regulation of small molecule metabolic process; is a negative regulation of phospholipid biosynthetic process; is a regulation of isopentenyl diphosphate biosynthetic process, mevalonate pathway
Regulates: negatively regulates isopentenyl diphosphate biosynthetic process, mevalonate pathway
Aspect: biological process
Evidence codes: IEA electronic annotation

Genes annotated directly (2):
- CAGL0K01331g: acts upstream of or within, IEA
- CAGL0K06699g: acts upstream of or within, IEA
